Nitric Oxide Signaling Pathway
Mus musculus, SMPDB, Enrichment Map gene sets

Identifier: SMP0108236
Note: members projected from human orthologs

Genes (7):
- Prkca (protein kinase C, alpha)
- Nos1 (nitric oxide synthase 1, neuronal)
- Grin1 (glutamate receptor, ionotropic, NMDA1 (zeta 1))
- Dlg4 (discs large MAGUK scaffold protein 4)
- Grin2a (glutamate receptor, ionotropic, NMDA2A (epsilon 1))
- Prkacb (protein kinase, cAMP dependent, catalytic, beta)
- Ppp3ca (protein phosphatase 3, catalytic subunit, alpha isoform)
